Set: periventricular stratum of r2Ve
Species: Mus musculus
Database: Enrichr library Allen Brain Atlas
Set type: genes expressed above or below the brain average in a brain structure
Resource: http://www.brain-map.org/

Up-regulated or higher (301):
Abtb2, Acadsb, Acvrl1, Adam2, Adam30, Adap2, Adgra2, Adgra3, Adgrf3, Ak8, Alkbh2, Ankib1, Anks1, Ano7, Anxa9, Armc7, Atp12a, Atp1a4, Atp6v0a4, Baz2b, Bcl2a1a, Bdh2, Bmpr1a, C11ORF63, C14ORF39,
C17ORF97, C1ORF162, C1ORF189, C1ORF192, C1ORF228, C1ORF64, C2ORF82, C5ar1, C5ORF45, C6ORF120, Ca7, Ca9, Cables2, Card11, Card9, Casq1, Casq2, Cass4, Catsper2, Cblc, Ccdc121, Ccdc146, Ccnd3, Ccno, Cd2ap,
Cdc42bpg, Cdh3, Cdk6, Cep295nl, Cfap263, Cfap65, Cfd, Chgb, Cog7, Col18a1, Col8a2, Crb2, Crot, Crybb2, Cst8, CST9L, Ctnna1, Cul5, Cwf19l2, Dbi, Dcst1, Dctd, Dhrs9, Dipk1c, Dlgap5,
Dmc1, Dok7, Dpy19l4, Efs, Elmo3, Elovl5, Elovl7, Emx2, Erbb3, Esrrb, Etnk2, Ezr, F13a1, F5, F9, Faf1, Fap, Fbn2, Fbxo36, Fbxo40, Fbxw8, Fdxacb1, Flvcr1, Fn1, Fndc8,
Frat2, Fscn2, Gas2, Gbgt1, Gen1, Gfer, Gja8, Gldn, Gm2a, Gna14, Gng13, Golim4, Golt1a, Gp2, Gpr119, Gpr45, Gpx7, Grin2c, Grin2d, Gucy2f, H2aj, Hccs, Hdx, Higd1b, Hmgxb4,
Hnrnpa2b1, Hp, Icmt, Ikzf2, Il12rb2, Il17f, Il2ra, Inmt, Ino80c, Ipo8, Iqub, Jpt2, Kazald1, Kirrel1, Krt36, Krtdap, Laptm4a, Lif, LOC101928991, Loxl2, Loxl4, Lpar4, Lpo, Lrig3, Lrp2bp,
Lrrc1, Lrrc10b, Lrrc18, Lrrc46, Lrrc8a, Mapk15, Marveld3, Mat1a, Mcm7, Mdh1b, Mgmt, Mkks, Mmp20, Mucl3, Myo1d, Myom2, Naalad2, Nat9, Ndufaf4, Ndufs6, Nectin4, Nedd1, Nell1, Neurl3, Nhlrc2,
Nhlrc3, Nid2, Nmur1, Nr0b2, Nrm, Nup37, Nup42, Odad4, Oit3, Id3, Or8i2, Orai3, Otud4, P2ry1, Pals1, Parp12, Pax5, Pcdhb11, Pck1, Pcolce2, Pdcl, Pde6h, Pds5b, Pear1, Pgm3,
Pif1, Pkd2l1, Pla2g12a, Plcd4, Polr2k, Pomc, Pou4f2, Ppp1r14b, Prkcd, Pkd2, Procr, Prox2, Prr15, Ptafr, Pth, Rab38, Rac2, Rasa4, Rbak, Rftn2, Rilp, Rnase11, Rnasel, Rnf133, Rnf20,
Rpp14, Rpusd4, S100a1, S100a8, S1pr2, Samd4, Serpinb12, Slain2, Slc10a6, Slc12a2, Slc22a14, Slc22a8, Slc24a5, Slc25a13, Slc25a20, Slc25a31, Slc35e3, Slc40a1, Socs4, Sorbs3, Spag16, Spag8, Stk24, Stk36, Sypl1,
Sypl2, Taf4b, TAS2R40, Tbata, Tbc1d9, Tbxa2r, Tcap, Tchp, Tekt1, Tex22, Tgfbrap1, Tifa, Tk1, Tmc7, Tmem186, Tmem240, Tnf, Tomm40l, Top1mt, Treml2, Trim14, Trpc7, Tsen15, Txn1, Ubxn10,
Unc13d, Unc45b, Unc5cl, Vamp7, Vars2, Vegfc, Wdfy2, Wdr59, Wdsub1, Xaf1, Zbbx, Zdhhc3, Zfp128, Zfp217, Zfp354c, Zfp41, Zfp551, Zfp691, Zfyve26, Zmat1, ZNF175, ZNF208, ZNF454, ZNF585A, ZNF688,
Znrf2

Down-regulated or lower (300):
Rxfp3 Sdf4 Stard3nl Akr1b10 Abcb4 Rad51 Jam2 Dera Ankrd44 Fcgr2b Creld2 Hs2st1 C2cd4a Rps6ka6 Prkg2 Nr5a1 Arsk Tmem45b B3galnt1 Nsd3 Syce1 Ddx39b Cd3d Prpf18 Psd
Erc2 Gpr4 Slc25a32 Mcfd2 Tsga13 Tnfsf15 Trhde Lsm10 Galnt14 Poglut2 Nt5dc1 Bpifb4 Aarsd1 Rps14 Clcnkb Srsf3 Spaca3 Slc61a1 Ebi3 Eif3h Clrn3 Cwc15 Vps11 Hyal1 Tmeff2
Dcaf7 Tmtc3 Dbr1 Dmbt1 Mrpl14 Copz1 Cxcl2 Gtf2a2 Ccne2 Pdyn Rpl30 Avpr1a C1qtnf2 Tcf20 Arhgef17 Slc66a1 Pcdh19 Med7 Sh3yl1 Wnt8a Zfp36 Snapin Ccdc116 Mos Med31
Sgce Slc35a1 Cacna1e Tdg Wsb1 Eml6 Cdh13 Alox12 Tafa5 Fam81b Senp7 Cd5l Ankrd39 Prr12 Rnase9 Bdnf Kat8 Ppef2 Wdr4 Afm Zfp667 Mid1 Podnl1 Tmem74 Foxa1
Lrrc63 Miox Igfbp1 Susd2 Ano2 Clec4g Cd209b Itgb1 Alx4 Egln3 Trarg1 Ltf Nxph2 Srebf2 Ptpro Slc12a7 Cenpm Mbd6 Pdcl2 Fermt2 Vwa5a Npdc1 Donson Prkar2b Pms1
Kpnb1 C6ORF62 Dcx Wfdc5 Il1rapl1 Rpap3 Lctl Eef1b2 Cish Stx1a Garnl3 Prex1 Haus2 Casp8 Cyb561d2 Spmap2 Cntln Zfp512b Plekhf2 Fancb Sspn Pdcd1 Zfp628 Nck2 Rnf180
Tent5b Mdfi Brca2 Tab2 Cpne8 Yipf5 Oprm1 Sp4 Smarca4 Atp6v0a2 Sox6 Csf3 Ptp4a3 Dcc Twsg1 Lims1 Copz2 Hspa2 Chsy1 Prok2 Ly6h Ptx3 Gorasp2 Tmlhe Mbl2
Rnf111 Peli1 Tec Il1r2 Mvp Armc5 Rfx1 Ube2k Gng2 Thnsl2 Borcs5 Sgsm2 Thsd4 Syngr2 Fbxo25 Cttnbp2nl Yju2 Tfap2c Cdc27 Hpcal4 Fblim1 Amt ZNF286A Cbln2 Zcchc18
Scn2a Prg3 Bet1 Rpf2 Creb3l1 Senp8 Or10j5 Faim2 Scn3b Ttc1 P4hb Gata5 Samd11 Cartpt C4ORF22 Gap43 Fxyd7 Nme3 Arpc3 Tmem50a Il4 Spred3 Tas1r1 Ddx55 Tspan10
Grm7 Rfc4 Mmp11 Tdrkh Snu13 Tsn Rps26 C19ORF68 Usp12 Tekt4 Vgf Asb1 Flrt3 Actn2 Ap2a2 Art1 Fga Trim27 Rps7 Bcl3 Rbp3 Ptgs1 Or4k5 Rhbdd1 Usp19
Atg9b Thumpd1 Hoxd13 Zap70 Arl6 Zc3h11a Tnfsf13 Npy Rnf151 Tmem138 Hoxb13 Col25a1 Ppp6r3 Prkar1b Igsf6 Myo3b Gng4 Cryz Igf1 Timp2 Chmp6 Hcfc1 Brwd3 Trpm6 Or6n1
Ppp1r14c Kcnj2 Gfpt2 Mtmr6 Slc23a2 Erp44 Txndc17 Prrc2b Ercc8 Arrdc2 Grip1 Lrrc40 Atp6ap1 Tdrd1 Pof1b Ugt2b5 OR13C8 Mfsd2a Lancl1 Tmem132d Farp2 Or51i2 Ablim3 Chfr Alpi
